Set: GOBP_REGULATION_OF_ANTIMICROBIAL_HUMORAL_RESPONSE
Species: Homo sapiens
Database: MSigDB 2026.2.Hs, GO biological process
Description: regulation of antimicrobial humoral response
Exact source: GO:0002759

Members (8):
KLK3, CAMP, ACOD1, GATA6, IL17F, PGC, IL17A, SPINK5
